Organism: Homo sapiens
Source: miEAA, miRPathDB GO Biological process mature

microRNAs (2):
hsa-miR-199a-5p, hsa-miR-6826-5p

microRNA set: negative regulation of hormone secretion
